histone methylation
Danio rerio, FishEnrichr library Phenotype GeneRIF Predicted zscore

Set type: genes predicted for the term from their co-expression with genes already linked to it

Genes (93):
arf5, tdgf1, smad5, etv4, apela, cyp26a1, id1, nusap1, dkc1, nop10, sall4, sox3, gdf3, ctcf, pes1, gpc4, hcfc1a, chd7, smo, vox, gspt1l, prps1a, ddx39ab, tp53, mych,
her1, smarcc1a, kri1, cdt1, snai1a, snw1, stm, panx1a, cdc6, ddx27, dhx16, ssrp1a, rbmx, msna, rac1a, brd2a, slc43a1a, hdac1, dtl, tbx16, vrtn, ryk, pnn, sae1, sfrp1a,
selenoh, snu13b, pwp2h, prim1, gar1, cxcr4a, fzd7b, dvl2, elavl1a, ccnd1, vangl2, aurka, smarca4a, ncaph, itga5, alcamb, esco2, uhrf1, tcf3a, sp1, ybx1, mapk14a, asb11, metap2b, ttk,
igf2bp1, cers2b, akap12b, vgll4l, rarab, foxi1, her7, sox11b, pou5f3, wdr43, cdc25b, gna13b, nucleolin, dld, arf1, nipblb, ror2, bms1
